# Chills

Organism: Homo sapiens
Source: DisGeNET, all sources
Class: Sign or Symptom

Score 0.3 or more (2):
- IFNA2 (interferon alpha 2)
- IFNG (interferon gamma)

Score 0.1 to 0.3 (8):
- ANK1 (ankyrin 1)
- EPB41 (erythrocyte membrane protein band 4.1)
- EPB42 (erythrocyte membrane protein band 4.2)
- GYPC (glycophorin C (Gerbich blood group))
- SLC4A1 (solute carrier family 4 member 1 (Diego blood group))
- SPTA1 (spectrin alpha, erythrocytic 1)
- SPTB (spectrin beta, erythrocytic)
- HAVCR2 (hepatitis A virus cellular receptor 2)

Score below 0.1, mostly text-mined (24):
IL6, MYB, CAT, CRP, HSD11B2, HSP90AA1, RBPJ, MT-CYB, RAF1, RNASE3, SOD1, TNF, TTR, CEBPZ, TUBA1B, ATE1, ICE1, FBXO2, SLC17A5, DNAJC1, FBRS, DNAJB13, DNAJC25, DNAJC25-GNG10

UMLS: C0085593
